# autosomal recessive nonsyndromic deafness 28

Organism: Homo sapiens
Source: Alliance of Genome Resources disease annotations
Evidence codes: IAGP association of genotype and phenotype; IEA electronic annotation

An autosomal recessive nonsyndromic deafness that is characterized by prelingual onset with severe to profound, stable hearing loss and has material basis in mutation in the TRIOBP gene on chromosome 22q13.

Associated genes (1):
- TRIOBP (TRIO and F-actin binding protein): implicated via orthology, IEA based on Triobp (Mmu) | implicated, IAGP

Identifier: DOID:0110486
Synonyms: autosomal recessive deafness 28; autosomal recessive nonsyndromic hearing loss 28; DFNB28; TRIOBP-related condition; TRIOBP-related disorders
Parent terms: is a autosomal recessive nonsyndromic deafness
